Organism: Homo sapiens
Source: Harmonizome dataset InterPro Predicted Protein Domain Annotations
Set type: protein domain
Association: protein-protein domain associations by sequence similarity to domain signatures
Measurement: association by computational motif search

Genes (24):
DISC1 KIF21A KIF21B KRT10 KRT14 KRT15 KRT17 KRT19 KRT24 KRT35 KRT36 KRT7 KRT8 LAMB1 PDRG1 PFDN1 PFDN2 PFDN4 PFDN5 PFDN6 TRAIP URI1 UXT VBP1

Gene set: Prefoldin
Link: https://www.ebi.ac.uk/interpro/entry/IPR009053
